Transcription factor: RAX (retina and anterior neural fold homeobox)
Species: Homo sapiens
Database: ChEA3 tissue library, muscle
Content: genes co-expressed with the factor in samples of this tissue

Co-expressed genes (300):
VSX2, AC006509.7, EYA1, RP11-179A10.2, RPS20P35, RPS20P2, SOX2, HTATSF1P1, RP11-290O12.1, CCNI2, AC016700.6, RP11-390K5.1, RP11-24B13.2, SPATA4, Z97634.3, SCYL3, RPS23P8, CH507-152C13.3, RPS6P7, RPL39P3, SLC60A2P1, UBXN6, DCD, DAPL1, RP11-761N21.2,
CRB1, SPATA17, AC005255.3, RPL41P2, MTND6P10, RP11-1217F2.18, RP11-113I24.1, RP11-328L11.1, PAX6, ZNF333, CRABP1, PLD5, MYADML, ATOH7, RP11-358L22.2, RP11-344L13.1, RGS12, RP11-694O4.1, RP11-154D6.2, GARIN2, RIT1, RP11-484L7.1, RP5-994D16.11, CTD-2224J9.4, RP1-190J20.2,
MMAB, MTND6P13, MSR1, MTND1P23, RGS16, NF1P3, RP6-166C19.22, ZNF688, PLSCR5, RBM22P2, PCDHA1, RP11-1217F2.17, POU4F2, AP000619.5, TYR, SHH, RHD, RP11-354K4.1, RP13-93L13.2, TBR1, HNRNPDP2, MIXL1, MTND2P6, LYPD4, RP11-404E12.1,
HNRNPA1P40, B3GAT2, FGF19, BEX3, RP5-928E24.4, RP11-567B20.2, BEX1, AC026271.5, AC073055.2, RP11-563H6.1, FEZF1, HES5, RP11-185J20.2, RP11-331O9.2, ARHGEF26, OTX2, RPS29P24, CAPN12, RP3-468B3.4, CTD-2272G21.1, GCNT4, MTND2P7, MC4R, CMB9-22P13.1, RP11-628J14.1,
AMER3, LCMT2, EXPH5, GALP, CCDC74BP1, RP11-483E23.3, APOBEC3D, AGGF1P5, CTC-575D19.1, TAGLN3, ZNF397, NEUROG1, BLOC1S3, GPM6A, SRGAP1, PRRG3, RP4-724P12.2, NEUROD1, KATNBL1P1, NANOGNBP1, MAGEA3, RFC3P1, MT-CYB, RPSAP48, ANKRD13D,
RP3-416J7.1, MLLT3, LHX2, BCL11A, STPG1, SPRR1B, PPM1K, RPS27P18, AP000568.2, OR5A1, MAGEA12, OR4U1P, RP11-298E10.1, AC005752.10, GAGE12H, VN1R17P, STK31, HDHD3, FABP7, RP11-649E7.8, SLC3A1, IFITM3, PDE6D, RPL13AP5, RP11-35D5.4,
BTN3A2, SLC26A4, OR4K6P, HS3ST1, CNNM2, CSAG1, OR6C3, RAB28P1, CRYBA1, TTR, DCT, RP3-499B10.3, AC012497.2, RP11-617J18.1, PCDHA5, PAQR8, RP11-107P7.2, OR4K12P, LLPHP1, CTD-2521M24.4, OR8A3P, OR7E28P, TRIM77BP, RP11-101B14.1, OR4F5,
RP11-123C21.2, OPRPN, APOOP1, PTAFR, LARP7P1, MTCO3P4, PAX5, OTX1, GJD2, SLC5A2, AC112719.1, NEUROD2, RP11-93O17.2, ZNF738, MARCKSL1P2, AC005178.1, OLIG3, OR5W1P, FABP5P4, RP11-324H7.1, VN1R36P, OR5T3, CELF4, LRRC4C, OR8B2,
OR4A44P, RPL35P5, LIPH, NKAIN3, CDC42SE2, HSPE1P4, RP11-115A15.4, ZNHIT1, ATP6V1B1, RP4-614C10.4, LTB4R2, PCDHB1, RD3L, MTND6P8, RP11-1267H10.3, RP11-325M4.2, RP11-814M22.2, OR6K5P, RP11-691N7.6, STK33P1, CRYBB1, RP11-390C19.1, MAGEA2, AL031601.5, RP11-1396O13.15,
ZNF286B, PCP4, RP11-461G12.2, OR4K15, TAAR9, SPINT2, RAPGEF4, YWHAZP8, RP11-483E23.9, TNP2, ZNF280B, TUBBP11, OR8V1P, CTD-2062F14.2, MTND6P25, FZD3, GTF2IP13, BMPR1B, GS1-345D13.1, RP11-408E5.4, AC010655.1, RP11-335L23.2, IGHVII-65-1, IGLJ5, RP11-955H22.4,
TMED4, GAP43, RP11-289E15.1, CMAS, RPS3AP4, SOX3, RP11-1113C11.2, STXBP3, CEP41, CSAG3, ELL2P3, AC079922.2, RIC8B, OR4L1, IGKV3-31, MTND6P16, OR6C74, NAP1L6P, RP11-550A9.1, AP000949.1, RPL21P9, IFITM2, TMSB15A, RP11-120B7.1, CYP2C44,
LRRC69, H3-3A, NTAN1P2, SIX3, RPS3AP6, AC010240.3, MPZL3, RP11-274E7.1, MTND2P22, VN1R31P, RP11-322A17.3, OR5J7P, SPATA8, EFNA5, CNMD, OR2AH1P, ZNG1E, RP3-474G15.1, XXBAC-BPGBPG34I8.2, GCM1, MTND5P21, RPL23, KLHL7, CPB1, KRTAP21-3
